Organism: Mus musculus (genes given as human orthologs)
Source: Harmonizome dataset Allen Brain Atlas Adult Mouse Brain Tissue Gene Expression Profiles
Set type: tissue
Association: gene-tissue associations by differential expression of gene across tissues
Measurement: gene expression by in situ hybridization

High expression (392):
SYDE2, ZBTB14, TBXA2R, TFAP2E, PRSS37, OR51A7, SRSF7, BICDL2, CENPH, IL36R, ITPRIP, NR2C1, LHX6, NT5C1B, TP73, FAM227B, HYAL2, ZNF667, OR51F2, PIERCE2, WFDC9, LSG1, TIFA, TBC1D16, SACK1B,
NLRC5, PTGS1, OR1I1, ARX, AUNIP, ALDH1B1, CA1, HTR7, CDCA7, WNT3A, ZSWIM5, IL36A, H2AZ2, DDB2, BCAP29, RGS9BP, LMLN, PHKA1, GOLGA7, NCAPH, DLX6, PHOSPHO2, EBNA1BP2, ZC3H12D, TOX4,
SLC40A1, PDE11A, DZIP1L, DDX52, LRIF1, TRIM55, RBPJL, PAPOLB, GTSF1L, PGPEP1L, MB, KLHL5, LOC101929469, FOXM1, SELENBP1, APOBEC4, SPOUT1, PDYN, TAAR5, ADAMTS18, AKAP1, INSYN2A, OR6F1, TXNDC2, BUB1B,
HMGXB3, C1QC, DOCK2, ALOX15, OPRK1, GPANK1, COP1, SHKBP1, SEMA3C, POLR3B, DRD5, HIRIP3, PCDH8, TMED1, PSAPL1, MED16, WDCP, GP1BB, KCNK4, CD53, CDC27, MSX2, ATP7B, RTL1, TRIM59,
SLA2, HAPLN1, SLC26A3, PEX7, C1QA, DUSP29, KLHL29, CATSPER3, GTF3C6, CFAP70, IL36B, RMDN1, SERPINB2, OR5A1, BRMS1, GPR149, CD79B, MYO1A, RBM12, TEX56P, BCCIP, MCCC2, DRD3, KLHL7, CHAD,
SLMAP, MOB1A, HMGB4, PPP1R2, GNB4, CHRNA10, ZBTB20, AAMP, PUS7, TBL3, TCERG1L, CSMD3, PDS5B, TMTC2, PLA2G3, FNDC11, MAGOHB, GAD2, SYTL5, NPY2R, POU3F4, LHFPL4, TSC2, RPF2, WDR74,
FMO5, TRIQK, CTC1, GAD1, PHC1, FPGS, SLC39A2, AGER, TMEM86A, KIF11, LSM10, BANF2, MAGI3, GPR83, SOFU1, PNMA2, SYT6, ZFP64, LOC646862, CD1D, GNGT1, DBR1, GABRG3, ROBO1, CRYZL1,
CRABP1, PCCA, EZR, ADH5, PTAFR, ZNF217, GPR6, RBM28, ANKRD45, CPLANE2, CASP6, SYCE1, HEXB, PTK6, FAM114A2, RXFP2, DRD1, RINL, GNAL, POU3F2, XPO1, IFT70B, LHX9, MYL6B, HSF2BP,
ACTR5, CD163, TATDN3, RING1, CD209, CCDC6, TAL2, NEU3, NUP205, RIC8B, CCR10, CHRNA2, SPINDOC, CHMP1B, GABRG1, ITGB1BP1, ZBTB2, GTF3A, SERPINA9, DAAM1, GPBP1L1, IFT74, SLC28A3, ELFN1, GPR62,
ATP11B, ACTRT2, GRM7, MRM2, SLC32A1, RBBP9, ALK, SERTAD4, PIERCE1, CACNA2D3, ADAMTS5, CDX1, ZNF446, DICER1, TNFSF18, GALR1, GBX1, ADORA2A, ZNF595, MEGF10, ADRA2C, SLC30A5, RGS2, PTGES, RAB27B,
SIM2, LSM11, PDE10A, CYP17A1, TNFSF14, SORCS3, TAC3, TICAM1, CNOT10, PAOX, PCDH11X, DNAJC13, SRD5A2, CATSPERG, GADL1, RXFP3, WNT16, CPSF4, SBK3, FRMPD2, TPGS2, SLC30A2, FAM53A, TACR1, RBM14,
GRID1, MBIP, GLT6D1, NT5DC1, DRC4, ANKAR, DCLRE1C, C5AR2, GPRIN3, RGS20, H2AC15, METTL1, ZNF383, ZNF205, ACTBL2, GPR19, CARTPT, GSTO1, GALR2, MSL3, PDE1C, DOCK10, FGF6, SLC34A3, TOP1,
CNIH4, SELPLG, BCL11B, EVPL, ACSF3, PBX3, THUMPD1, DMRTA1, DOCK6, MEST, AR, ALG10, TCF21, SIGIRR, IGF1, NFATC3, NHEJ1, LTO1, NLRP3, ERBB4, TXNDC5, ECEL1, ZNF655, TMEFF2, ELMO1,
RNPEP, RFC1, ZNF250, IRF8, TEX36, NPEPL1, USP50, COL6A1, LYPD1, DIAPH3, CCNA2, BPIFA1, ABRACL, FLRT3, SH3GL3, TPO, DAPK2, SYCN, ADARB2, RGS9, CFTR, SEC61A2, RPS6KA4, TMEM131L, CRH,
MCHR1, SLC17A8, PTPN23, SLFN5, GAN, RFC2, BEX4, CIMIP6, WFS1, NTS, DGAT2, TEDC1, JMY, EFCAB11, NUSAP1, MORN1, TGFBR1, TRIM6, AP4M1, MID2, VCL, TAB1, ARAF, LYPD3, RRAGA,
HOXA10, ZP3, TACR3, KCNA5, CNTROB, C1orf174, IGSF6, YLPM1, CA11, CD300LG, GPR88, GPC3, PALS2, RO60, CEP68, SGCD, SARS2

Low expression (388):
CSNK1G3, MSANTD1, FBLN7, CIITA, TMED6, GPRC6A, CKMT2, HEMK1, OSTN, BCDIN3D, CRISP1, CFAP299, SH3TC1, EPG5, GPATCH2, SCRT2, TAS1R2, CACNA1S, MAP2K2, CRYBG1, ARHGAP9, SPMIP8, LSMEM1, CIMIP4, RAB43,
SACK1E, NRN1L, SPICE1, CD19, CDON, ERI1, HSH2D, VGLL4, KCNJ3, MCM9, NAA20, C1orf56, CBX8, NOL10, OTOP1, PIN1, DMRTB1, ZIC3, MYADM, ELP4, SPA17, SH2D4A, FBLN5, KIF1C, TBC1D12,
ARAP1, UBQLN3, PRDX4, FSIP1, PAPLN, SLC38A12, MATCAP1, NOP10, INA, SHOX2, UBXN1, C5AR1, RPTN, ITGA7, FRMPD1, PALM2AKAP2, TRIML1, TMEM106A, PIGG, GML, PPP1R14D, TIGD5, CCDC39, WDR25, SLC25A20,
HSD17B14, ACADM, RIMS4, ARHGEF28, GINS4, UPK1A, FTH1, ZBTB10, FXYD3, CPEB1, CXXC5, BMP6, CWF19L2, PSMC3, UPP1, NMNAT1, ENDOV, UNC119B, LEPR, TEX30, TG, DAB2IP, HMCN1, ADORA1, OXNAD1,
TMEM221, CYSLTR1, ADAM2, DHPS, TMPRSS11F, PFN1, WIZ, TTLL7, USP44, TADA1, OR4D6, ASB12, TERB1, POLR1C, ELL2, DCAF4, MYF5, ARAP2, MBD1, YAE1, PCSK2, MED22, HDHD3, ZNF665, ATAD2,
SLC30A3, DDX56, RENBP, ZPLD1, MANBA, GNPTAB, EML4, TDRD9, OSM, LIAT1, APBA1, TMEM216, AP3M1, HES2, RTP2, TGS1, STAP2, CARMIL2, RTN4RL2, FAM8A1, FAAH, RAB10, DDX4, ZNF420, OR2B11,
TDP2, SULT6B1, PARP14, NID2, OTC, NUDT22, CFLAR, GRAMD2A, PTPN3, SLC43A1, STARD13, TCAF2, ALLC, NOTUM, CYP4F2, B3GALT4, AARD, TRIM14, CD40LG, CD164L2, GTPBP3, RTN4R, ARFIP1, FMO4, LAMC2,
SOCS4, NOX3, BMP5, DARS1, AFF1, TBC1D1, EFR3A, DUOX1, KRT8, WRAP53, SPATA20, TERB2, RAB38, NRN1, KIAA0825, MSL1, ABHD16B, NEXN, TSPAN12, TOMM22, CEP57, RBFA, NXT2, MARVELD3, TMEM154,
ZNF8, OR3A3, OTOG, HAUS3, KLHL27, DHX37, ADAT2, MTCH2, MRPS34, USP36, CHLSN, CD3D, GALE, DAB2, MYH3, SLC51B, MAPK13, GFRAL, TMEM82, MORN5, ITGB6, VEGFD, GOLPH3, UBAP1, LCP2,
GTF2A1, ADGRA2, PLPPR1, HELB, C1QTNF9B, RNASEH1, WASHC5, ELOVL2, DENND3, SPMIP3, LIG3, CLEC4F, HECW1, GLYCTK, PPARG, NECAB3, TNKS2, MYO7A, CHEK2, VMP1, RTEL1, KCNMB2, DHX29, TERF2, TMEM52B,
CCDC186, YEATS4, GAB3, IRGM, PIK3C2A, RNF217, OR5J2, ID2, TRMT44, MRPL11, DDX11, SPRED2, KRT73, VPS13A, KPNA1, PCDHB11, SNAP23, CLEC12B, CLINT1, TLE6, CRACR2B, VSIG10, SALL4, FAM171A2, SLAMF9,
TSLIG1, PARP10, PIGX, SSNA1, SMC4, CDH26, GLI2, LARP6, INSC, ANXA11, MAGEE2, OAS3, RNF41, EFR3B, POGLUT1, IGFBP6, MCM2, EIF1AY, MOB4, MRPL47, UBXN11, LIM2, C3, ARL1, ZBTB42,
ZBTB26, ETV6, ZFP2, METTL21C, MREG, GLB1, BRD9, ADPRHL1, MAN2A1, OCSTAMP, PUS7L, CLHC1, TPT1, MED20, ZSWIM8, TRPV4, DAPK3, FGF5, MATN3, GABBR2, ZNF317, RALGAPA1, ADORA2B, NKPD1, ALDH7A1,
SLC35C1, SPATA2, EPHB4, SPATA4, OOSP2, FBXL15, SLC2A6, TREML2, TAPT1, CDC42BPG, SUDS3, ZNF48, LPXN, MEF2B, PSMD2, PGK2, JAGN1, MAFG, LMAN2, SEPTIN5, EDEM2, LRRFIP1, MYBPC1, PHF7, TSEN2,
INHBB, STRBP, TYMP, EEF1AKMT1, CD3G, SYT8, B3GNT7, ALG1, LAX1, KATNB1, TICAM2, SNAP29, RNF222, ARSA, GJA8, TMEM150C, TAAR2, ZMIZ1, RNF144A, HBEGF, KRTAP15-1, CTTN, NFIB, NFIC, FOXK1,
CLEC16A, CLTRN, UTP3, FOXK2, KLHL26, IZUMO3, CSNK1D, THG1L, MAPKAPK2, IQUB, IFNB1, PSD4, LRWD1

Gene set: substantia innominata/basal nucleus, transitional part
